Organism: Homo sapiens
Source: Harmonizome dataset Pathway Commons Protein-Protein Interactions
Set type: interacting protein
Association: protein-protein associations from low-throughput or high-throughput protein-protein interaction data
Measurement: association by data aggregation

Genes (10):
- VIM (vimentin)
- TPM2 (tropomyosin 2)
- SCHIP1 (schwannomin interacting protein 1)
- ACTB (actin beta)
- HSPA9 (heat shock protein family A (Hsp70) member 9)
- AKT1 (AKT serine/threonine kinase 1)
- TUBB4B (tubulin beta 4B class IVb)
- REG3A (regenerating family member 3 alpha)
- DDX5 (DEAD-box helicase 5)
- TPM4 (tropomyosin 4)

Gene set: TRHDE
thyrotropin-releasing hormone degrading enzyme. This gene encodes a member of the peptidase M1 family. The encoded protein is an extracellular peptidase that specifically cleaves and inactivates the neuropeptide thyrotropin-releasing hormone.[provided by RefSeq, Dec 2008] (NCBI Entrez Gene Database, 29953)
Link: http://www.ncbi.nlm.nih.gov/gene/29953
